Set: NEURONAL PROGENITOR CELLS
Species: Homo sapiens
Database: Enrichr library ARCHS4 Tissues
Set type: genes most highly and specifically expressed in a cell line or tissue across uniformly processed public RNA-seq samples
Resource: http://amp.pharm.mssm.edu/archs4

Genes (2316):
SNRPGP10 KIRREL1 ZNF711 DCBLD2 IL17RD IGFL2 VN1R1 RPL5P29 FAM74A4 BLM ZNRF3 FAR2P1 EEF1A1P12 EXOSC8 S1PR2 LSAMP ARHGEF39 ATP1A4 BOLL GAPDH IRS4 ZNF681 GLRA1 RPL5P24 FGF22
LCA5L KBTBD12 FREM2 USP9YP3 GCSH GLRA3 POM121L7P ZSWIM6 CDK7P1 ACTBP8 ZGRF1 TMEM170A TUBG1 FOXL2NB EGLN3 SLC5A4 SFRP1 EEF1A1P9 ECT2 WASF3 CENPQ DYDC1 CIART NOVA2 GAPDHP69
URGCP-MRPS24 RPS14P8 BEND3 BUB1 TMPRSS11CP DDX3Y RFC3 FAM9C CCDC177 ZRANB3 OR4A14P CLDN19 PLEKHA8 KLK7 IHO1 GYG2 SNRNP40 ACTG1P2 RPL21P135 EFCAB3 ACTBP1 SMARCA1 RPL5P25 DZIP3 IMMP1L
XRCC6P5 MID1 CHRNA5 GPR63 MIOX GSDMC DCDC1 CTNND2 KIF23 CLDN16 SOX7 NPM1P37 ZNF695 ZNF559-ZNF177 LDHBP1 MCM8 SIM2 LSM12 THAP9 PRDX2P1 IZUMO2 BNIP3P18 ERVMER34-1 RPL3P11 MRPL50
LRRC74BNL ILF2P1 CENPV FBXW10 HNRNPH1 BCAT1 GRP TRDMT1 GP2 FZD3 SLC5A3 GPC6 HNRNPA1P35 SENP8 CELA2A EXOSC3P1 DNAJC24 HNRNPA1P64 MAD2L1 NR2F1 RPSAP2 GLYATL2 FTLP10 CAPN6 CDH12
RAD51B DSG3 SMC2 VWA5B1 UBE2E2 ZNF663P ASZ1 EXO1 WNT2B CTSV CAGE1 MTBP DNMT3A PSPN SOX3 RIPPLY3 RSL24D1P3 KLK11 RPL15P18 ETAA1 NUAK1 APLP1 CEMIP2 CIBAR1P2 HNRNPA1P22
HMGB3 SYDE2 SEMA3A RHNO1 ANKRD10 NAP1L1P3 EIF3EP2 CDCA8 CTTN ACAT2 CKAP5 PNPLA3 OLA1P2 HNRNPA1P70 HTN3 DCPH1 NPFFR2 MRPS9 CYP27C1 SCUBE2 CYP26A1 RTTN HNRNPA1P67 LIN28A REST
FER1L4 POU3F2 EPB41L5 GEN1 NPM1P21 ROBO1 COL2A1 HNRNPA1P62 CCDC150 CCL16 TTK HNRNPA1P2 ZNF423 ABCA17P H2AZ1 NTAQ1 LAMA1 NEK3 OR10V3P RPL17P43 LRRC42 HNRNPA1P52 NPM1P32 SPDL1 ADAMTS9
HNRNPA1P60 RPL17P50 SMIM31 PRTG ELP4 NR2C1 PELI2 CPLX4 PDS5B NUDT15 HS3ST3B1 HMGXB4 BROX GRK7 TAS2R4 IGF2BP1 CPA4 TCF7L1 ARIH2OS MAPDA ANKRD26 KCNT2 GSG1 ABHD1 ASB11
PSPH ACSM2A ZNF454 DENND1A RPL5P18 NOP56P3 KLB EEF1A1 TLCD3B ZNF253 ZNF157 EEF1A1P29 RSPH10B HS6ST2 DAND5 KCTD19 TEX11 FRMPD3 UBE2C CCNB3P1 PARD3 EEF1A1P38 COX6B2 HECTD2 KPNA2
CLHC1 CTPS1 NIPSNAP1 FABP7 EEF1A1P34 CNTFR THOC1 EEF1A1P17 BRCA1 PIWIL1 PTTG3P PXDN MMD NANOG SPC25 IQCK USP22 GAPDHP27 CYP2B7P FOXI3 TRPM3 TMEM191C TPI1P2 PBX3 RORB
HDAC2 ZIC2 INSC MCRIP2P1 CRYBA4 MPHOSPH9 ODAD2 LIX1 NOP56P2 IDO2 DDIAS PGM5 VASH2 VN1R46P SESN3 GAPDHP21 TBL1XR1 RNF223 NOX4 TMEM105 MYO3B LRIG1 RSPH14 UBE2T ERCC8
KRT8P39 TUSC3 RBM20 UNGP1 DPY19L1P1 RPS6P25 HSPD1P7 YWHAE GABRG3 ADRA1A RPSAP21 MAD2L2 PCDHA10 ROR2 CCDC160 TCF7L2 TRAPPC13P1 HNRNPA1P39 MORF4L1 LRRC36 TLCD5 RNFT2 GLYATL1P2 PHKG1 CEACAM5
LDHAP4 POU2F3 LYSMD1 TPI1P4 PLCH1 PURG NUF2 NMU IARS2P1 VSX2 SEMA6B HSP90AB6P LDHC BMP4 SCN11A FAM9B KIF4B DTL GPR19 NDC80 TMC1 SLC6A14 CTH NPM1P50 ZNF85
ZNF260 MARCHF6 NALF1 FAM221B CENPCP1 MTND4P30 LAMB1 GGT6 AGBL2 RPL35AP31 NEIL3 NASP HSBP1 MYH10 FILIP1 NIF3L1 SPSB4 MYT1L LDHB LCTL PNPT1P1 EEF1A1P15 POU5F2 ZNF215 NPAP1
KIFC1 GALNT9 WNT9B YAE1 PCDHGB6 NRG1 CSTF1 RPS16P9 CFAP91 DSN1 FUT2BP NUDT10 PRORY HSPD1P1 SULT2A1 KLHL23 CABYR ENTR1P2 INGX VRTN CACUL1 SEPTIN10 GALP BSND SPAG11B
KIAA1217 TRAIP ZNF850 TMEM17 CDH8 MARCKSL1P2 SOX1 LRRC19 TSPAN6 RPL21P5 NPM1P42 KIF20A UBE2CP4 IFT52 CELP FKBP1B DYNAP PATE4 CPHL1P FZD2 SBNO1 DNA2 KIF18A SPRED1 CECR2
POU3F1 RPL17P41 FAM227A PEG10 EGLN3P1 GSTCD GBP6 TAL2 MTCO3P21 NPM1P19 RAET1E KLK10 RPL5P1 COL26A1 MAGEA10 WDR93 HNRNPA1P45 GSTT4 ZNF705EP PSMB5 SAPCD1 CPSF1P1 RAP2B STAG3L4 TNNT2
NEK2 MYCN ACTG1P9 GAPDHP70 CENPA PGAP1 NUP155 NBR2 POLE2 TAF1A TEAD1 COL9A1 HRK NOSTRIN LGALSL C6orf163 PSPHP1 RAET1K PIMREG DEPDC4 SCNN1A SHISAL2A NOVA1 RARB PCDHB2
TMEM41B ACRV1 RTBDN ZNF716 MAPK1IP1L GXYLT2 POLA1 PARD6B ASB18 ORC3 WNK3 HNRNPA1P55 SAR1A PHYHD1 ZNF618 CDC25C TLE4 SDHAF4 OSGEPL1 OR51E2 MCM10 SLC28A2 CPT1C TRA2A TRPV1
RPL21P103 HNRNPA1P26 BARHL1 TRIM71 FLRT3 MTND1P32 KIAA0232 TPMTP1 AARD RTKN2 EML4 CTTNBP2 ORC6 LRRN1 MIR1915HG LTBP1 HNRNPA1P58 LRRC49 LOC102724560 DLL1 NREP DSC2 CLLU1 CCND1 EFHB
HSP90AA4P NAA16 MAEL EIF4A1P4 GKAP1 FGF12 DENND2A GAPDHP76 PDLIM7 FUT9 MIS18A ZNF835 RPSAP3 HNRNPA1P6 ARSK ATRX STON2 DYNLT2B TENM4 CHEK2 KNSTRN RPL15P2 P2RX3 SOWAHC TMEM145
NDE1P2 ABCA13 SPDYE8 ANAPC1P1 FBLN7 TRPM1 BAG4 SRP54-AS1 LPO CDC6 FBXO5 SDCBPP2 HSP90AA6P LDHAL6CP SOX21 GAPDHP64 ESPL1 SPA17 ZFP37 PCDHB9 HNRNPA1P12 TPI1P3 TSPAN18 SALL2 UGDH
MAB21L2 ZIC5 KCNC2 UBE3D FST POU6F2 GPRC5B TXLNGY NPM1P30 TUBBP9 CXADR ELF5 WTAPP1 CEP112 SMPD4P1 GAPDHP58 TEAD3 PYGO1 CLVS1 HNRNPA1P44 KCNJ11 SLX4IP MAGED4B PCLAF NCAPH
SGO1 PCDHGB8P RNF222 SNRPFP1 ZNF334 CLEC4M TBCAP2 CASP16P WDR27 TMEM60 E2F3P2 STOX2 GAPDHP66 VN1R81P PCDHGA1 CEP44 CTNNAL1 LRRN4CL PPP1R9A CCDC62 ISYNA1 GAREM2 FOXM1 ZNF670 CNBD2
SPATA6 PLS3 KIF18B CYP17A1 NHSL1 KIF2C ABCB5 HNRNPA1P27 CCDC81 ZNF177 MTCO1P25 SLC14A2 CEP19 RPS23P2 NARS2 WWC2 CYP1A2 TMEM88 SKIDA1 TUBA1A GAPDHP60 IQGAP3 MKRN9P TRMT11 BCO2
IFT56 FANCL GAP43 LMX1A KHDC1 AMOTL2 DKKL1 STMN1 PRC1 NAP1L1P1 NEK2P4 HELLS NKAIN4 APOF GTSE1 PRIM1 KCNJ5 RPL21P127 PTPRG RPL12P21 HMGB2P1 ZNF519 PLEKHG4B PIWIL2 ARL6IP6
FNBP1L CCNB2 MTND2P12 STON1 BTBD3 PCDHGA5 POTEH SPATA21 MAS1 OLIG3 GRTP1 HOGA1 CLEC18C CYP2W1 ADAMTS18 SUV39H2 NACA4P SGCB AIF1L TET1 ABCA1 LDHAP7 PON2 NPM1P8 SBK1
SEC14L6 HNRNPA1 TMPRSS3 PTN RPL3P8 TMEM213 CENPN HNRNPA1P74 FFAR4 NELL2 SLC7A9 EEF1A1P33 FHOD3 RPL5P33 NUTF2P6 TMEM169 HNRNPA1P14 AXL HSD11B1L LIM2 ARHGAP42P5 GTF2F2P1 ZNF738 MAP2 RUMY4
KCNG4 CNTNAP3 ZFP82 ELOCP33 SPC24 H3C11 CLCN3P1 CXXC4 RAD51AP1 CALD1 ATAD5 SKA1 H2BC26 LRRC37A9P SRSF12 FERMT2 FUT6 HYAL4 XRCC6P1 H2BW2 TPBG WDR45BP1 PHF21B PSMD10P2 SIX4
HMBS TPTE2P2 NPIPA7 HNRNPA1P47 OLFM3 PLA2G4D MTCO1P24 GUCA1A ARL3 SLC6A15 ZNF670-ZNF695 HNRNPA1P8 ZNF114 RPL9P18 RPL21P111 PSME2P2 HMMR OR13I1P EIF4BP7 INMT TMEM239 HMGB1P29 SPATA7 WLS OTX1
KIF11 HNRNPA1P57 PRLHR SUMO2 CDC20B FBP2 SOX12 DNAJC22 DDX25 ATP5F1AP3 AUNIP DAPL1 PAN3 DHX32 ADAM1B FTLP6 ANGPT4 NRXN3 CELSR2 EBP DGKB NES TMEM132C ANKRD18B SRGAP2C
FANCB CDT1 BPIFB1 POLN ZNF556 CEACAM22P MTND5P10 BCKDHB DBF4 LRRC4C EEF1A1P1 GPR143 ZNF620 ADH4 DERA H3P12 SALL1 GAPDHP71 PMCHL1 LRRTM4 HNRNPA1P9 IGF2BP3 NPM1P23 UQCRHL RPS4XP5
RPL23P2 XKR9 MAMDC2 BEND2 CDHR4 PFN2 ZWINT PAICSP3 CLIP3 MAP2K6 IGDCC4 CRB2 PIK3C2B UTY HNRNPA1P72 KNOP1P4 BIRC5 MGME1 HNRNPA1P1 SERTM2 ACOT7 TJP1 RPL21P43 CBX1 OTUD3
POU4F1 TBXA2R AGBL1 GPR12 PARP2 DMKN ASXL3 SUGT1P3 RPL7P47 YWHAZ COX5BP6 UBE2E3 HMGB1P39 ZDBF2 ZNF518B PNLIPRP1 ST13P20 ZNF20 GSTM1 SELENBP1 SCUBE1 RPS11P6 KRT15 HSPE1-MOB4 CENPO
INAVA KCNA7 CCDC136 DMC1 CFAP206 ZSCAN22 FGFBP3 STIL PLK4 YAP1 OTX2 BUB1B TOM1L1 KIF4A DUSP19 CCDC158 CENPK ZIK1 FGF2 NBEA FGFR2 ACTG1P11 PRKAA2 SLC7A3 RPL7P27
PLP1 ANLN EEF1A1P10 ACTBP11 TBC1D27P TIAM1 ZC3H11B CCN6 ENO3 CEP152 NBPF17P CENPS-CORT GLYATL1 PSMC1P2 HNRNPA1P53 HIC2 SHC1P2 PCDHGA10 EPHA4 CHD7 GAPDHP23 PRRT2 HNRNPA1P5 TDRD12 FEZF1
FBXO40 CBX5 WIPF3 CLDN12 ZNF280B ARHGAP11B LRP2 ARMCX2 HNRNPA1P38 BNIPL GGH USP29 SCUBE3 RPL7P52 GPR161 GINS2 RBBP4 GYG2P1 ESR2 CPS1 GGCT CSRP2 NPM1P5 TMPRSS11B UBTFL11
HNRNPA1P10 CDH11 SMAD9 TOX3 LDHAP3 CDCA5 ATP1B4 FER1L5 HNRNPA1P36 SV2C PIK3R3 UBE2Q2P2 QSER1 HMGN2P11 TUBB NPHP1 COPG2 MTF2 PTPRF NOTCH3 ZNF93 KIF22 MDK HNRNPA1P24 YWHAEP1
NTF3 HSPD1P6 NAP1L1P2 KRT18P59 DMBX1 GPR22 FAM124A SLC47A2 ZNF43 LRRC27 DMD CDC42P3 FRG2 ARL4AP2 RRM1 ENO1P1 TAF1L TIPE3 LDAH SLC6A16 CRX RPSA2 MDH1B ETV1 KIAA1210
PRDX2 HSD17B13 NPM1P39 TPM2 E2F7 KCNN1 ZNF286A SOX4 HFM1 SUPT16HP1 TMEM78 NNAT HAS2 PMS2P4 CCDC138 ZNF254 HMGN2P46 CTRC FBLN1 ACTG1P17 GAPDHP72 ZNF280C GLMN IGF2BP2 KCNN3
VWC2 WNT5B CA6 SKA2 RPL24P2 WBP2NL TPX2 CBX2 NUAK2 ADAMTS20 ALG1L1P DNAJC5B NANOS2 TMEM232 IYD HNRNPA1P32 VRK1 MRPS36P1 TNNT1 AGBL4 RNF2P1 TLL2 GOLGA6L9 PANK1 TMEM178A
TICRR NRM TGFBR1 ZIM3 APELA TMEM209 IQCC ACVR2B CDKN3 UGT1A7 GPR82 RPSAP24 DTYMK ARHGAP19-SLIT1 HNRNPA1P30 ZBBX MPP2 ARL6IP1 EIF4EP2 BCL2L14 LDLRAD1 RPL21P32 EEF1A1P21 CD276 ATP8B5P
AASS LMO3 TAC3 LGR4 MASTL ACTBP9 ZBTB10 TP53AIP1 IQANK1 SPDYA ZNF730 EIF4E CPAP BRIP1 VENTXP4 RPL23P10 ID3 FBN2 QPRT IFT81 EME1 GLI3 PSAT1 CCNF ZNF99
HNRNPA1L3 MKI67 LMX1B B3GALT1 SCG5 DPYSL3 NECTIN4 ADAM3A CFAP221 TMSB15A RPL6P7 CTBP2P8 HSD17B6 RPL17P19 PCDHGA6 PTMAP3 AS3MT EFS PRKD1 ZNF876P SPCS2P4 AKAP12 SLC36A2 TBL1Y ZNF208
ANP32E CPE HNRNPA1P61 RFTN2 TUBBP6 PIF1 TSPAN12 ZNF141 CLEC4C NPM1P24 NR6A1 RSPH10B2 BNIP3P37 HEPH APBA2 NOTO DPPA4 SPACA9 ZNF492 HSP90AB1 ACTBP7 DLK1 EEF1GP5 TTLL9 EPHX4
STMND1 PROM1 CYCSP24 LIPI CCDC169-SOHLH2 CENPF RPS6P20 ASPM GLI2 LRP6 DAAM1 SMO TEAD2 HNF1A IL23R PTPRZ1 SLC12A3 PLA2G4E VWCE RBMX TERB1 ENAH NDUFA9P1 PGDP1 NPM1P38
WRN BNIP3P28 BRWD3 ARID3B CCNB2P1 EEF1A1P7 MAP1LC3C HSP90AA5P RPL5P27 GALNT17 CXADRP3 NEDD1 SINHCAFP1 TMPRSS11BNL PCDHB11 KIF5C SPDYE21 DRAXIN DSCC1 LSM6 HNRNPA1P65 CIBAR1 ELOVL6 CRIPTO3 CMKLR2
GAPDHP38 IRX2 TIA1 TBX6 RANBP17 GUSBP3 LMNTD1 RIMKLB MLLT11 SNTG1 SULT1C4 SKP2 MEST AGXT NPAP1P3 HPF1 MELK SRCIN1 HNRNPA1P19 PGAM1P5 DPH6 ZNF839P1 SLC25A13 KCNRG TUBAP1
ADAMTS19 PNLIPP1 ACTC1 HMGB1P24 PARD6G CDKN1C TMEM67 LRRC3 FAM171B FGD5P1 TRIM16L NPM1P51 RHBG PRH1 SEMA5A OR7D2 ADAM29 NR2F2 UBE2L5 SLF1 GRIA1 SMOC1 SPAG5 ENO1 PLPPR3
KRT19 PTGFRN H2AZP3 HSPD1P2 FBXO43 SLCO1A2 EMC3-AS1 PRR11 EEF1A1P30 SPATA31C1 RIMS1 CRMP1 DNMBP ATP8A2P3 DNAAF5 AKR1D1 CDC25A MAGED4 GINS4 RFX4 MAP3K15 TMEM128 ARL4C ZFHX4 RFTN1P1
ADIPOQ CCNG1 MOG FANCD2 MOB3B SLC7A8 ZNF969P CCNA2 CYP4B1 RUMY2 AURKA DNAJC28 E2F2 ZNF138 SHROOM3 SPATA31A7 CYP4F11 RPL5P15 KDM5B DZANK1 AGAP12P TAF9B ACTL11P LDLRAD3 S100A13
PON3 ZNF826P TAFA5 SLC60A2 ZFP42 PTGES3L-AARSD1 TRPM8 RPL5P8 HILPDA MAP1B WNT3 DNAH14 SDC1 IGFBP5 PHACTR2 KRT19P1 TRPC4 ZNF90P1 TULP3 RBBP4P4 FSD1 NUSAP1 HNRNPA1P51 CCDC60 MTND1P10
ANKRD20A18P ECT2L KHDRBS3 TNS4 SPDYE11 MYEF2 NPM1P31 GPRASP3 HSP90AB3P SVBP STOX1 RPL29P25 OPRM1 RPS5P2 ANKRD18CP ZNF669 TDP1 CCDC148 LRRC10 INHBE DPYSL5 CD24 POM121L14P EEF1A1P3 ST6GALNAC3
CNN3P1 STRBP DDX50P2 EEF1A1P36 DUXAP7 HNRNPA1P56 FAM161A CIP2A WSCD1 ACBD7 WDR72 FAT1 TSGA10IP GCM1 CEP78 MAST1 PMEL SRPK3 AGAP6 EEF1B2P4 SMIM20 ATP1B2 SERPINA10 ARG2 TMEM97
E2F5 SET DCUN1D4 FBXW12 HES2 RPL23AP83 MEX3D ARMC9 NECAB1 IPO8P1 CENPW SIGLEC8 CIT CIMIP2A MAPK10 HNRNPA1P28 PNPLA1 HOMER1 ZNF230 AKR7L RWDD2A RPL5P6 KCTD1 SLC26A8 SLC39A10
CENPL CHEK1 MTFR2 MOV10L1 TMEM237 NPM1P12 EIF3CL BCHE HMGB1P16 IAPP PLAG1 ABCC13 SCML2 NPM1P48 STK24P1 GAPDHP40 RD3 PREX2 CCT4P2 ZNF714 PAEP HNRNPA1P43 ORC1 ARHGDIG NPM1P29
CCDC77 KCTD6 HSPD1P8 MEIS3 NUP37 XRRA1 TMEM98 ZNF660 BORA TPM1 VANGL2 AMPH EXTL2 CLSPN HMGB1P8 SUCLA2P1 CLNK CRISPLD1 MTMR9LP SH3BGRL2 RPS19P1 WNK4 GMNN RDM1 GINS1
SH3D19 NOS2P3 PPP1R1C STRC ZNF709 ANOS2P LEP NUTF2 TINCR GAPDHP29 THAP12P9 ZNF608 XRCC2 GAPDHP31 RPL21P131 OR8S1 LHX5 STK26 CDH18 BCL2L15 FKBP7 DZIP1 RPL21P12 AIPL1 SEPTIN14
KIAA1958 TUBAP2 CEP55 SCNN1G FANCI HMGB2 RPL23 RPS3AP14 ARHGEF15 MTERF3 HNRNPA1P21 KRT8P36 WDR17 CKS1B AEBP2 GLDC MTRNR2L7 PHF6 MMS22L RPS3AP47 PBOV1 GAPDHP61 FEZ1 ANXA13 TP53BP1
RPL3P3 PCDHGA8 SPDYE2 GDF6 COL4A5 LRRD1 BCORL1 RPL39P5 EFNA5 VSIG1 DMBT1L1 PCDHB13 PKNOX2 HSP90AB7P FZD5 FNBP1P1 SLITRK5 HNRNPA1P13 GREB1 OR7E12P C8orf34 ZNF543 N4BP2 ANKRD30B SLC36A3
UGT2A1 USP44 SLC24A5 TFAP2B ZNF69 CDH9 NRG3 DLG3 GAN WDHD1 NECTIN2 ZC3H12B SAA2 CDC20 TMEM132B SLC16A9 GTF2IP7 CYP4F8 DEPDC1B SGO2 CKAP2 DYNC2H1 GPR173 NCAPG2 TMEM216
FRAS1 SERINC5 RBM22P2 EXD1 HNRNPA1P23 GUSBP6 TMEFF1 EFR3B CCDC181 DAW1 CCDC27 PRR23C TOP2A SYNE4 CCT6P2 CDCA3 NCMAP RND2 FIGN AJUBA RPL21P8 ELMOD2 MEIOC RPL21P106 HSPE1P10
MFAP2 IFT74 FZD10 SNX6P1 SYCP2L SLC26A4 ERLEC1P1 CHRNB4 MLANA HNRNPA1P40 GAPDHP2 GTF2IP11 GREB1L ZNF284 BNIP3P17 LRATD2 GFRA1 TAT POU5F1B GJA1 ELAVL2 AURKB NPM1P9 ASF1B TADA1
ZNF843 FAM234B ZFP2 SLC5A5 CYP3A43 TRO CEP70 ZNF521 MACROH2A2 B3GAT1 ARID3C MSH2 MARCKS ENO1P2 RPL7P61 ADGRL2 POLI ADGRA3 RPS4Y1 ZNF589 LINGO1 TSHZ2 ODCP FUT2 STXBP4
ERC2 NPM1P10 USP31 RPL7P12 CFAP92 ACER1 NANOGP1 LRRC37A7P GNAZ ACTN3 RAB36 HMGA2 PTPN13 SIX3 FXNP2 MCM3 SLC35F1 MLF1 TLK1 KRTAP9-6 CYP4F62P NINL EEF1A1P2 CBS EZH2
H1-5 CKAP2L NLGN1 TULP1 OTUD6A ADGRV1 ST6GAL2 PSAT1P1 DACH1 HNRNPA1P41 NECTIN3 SLC25A41 GULP1 SKA3 SCN1A ZMYND8 CEACAM8 ARL5C CLEC3A EEF1GP1 CDC23 SLC13A4 ANKS4B KLC3 KLHL35
FKBP9P1 YWHAQP5 PCYT1B OLAH RAD54B VAT1L CCKBR NPM1P4 RNASEH2A HMGN2P4 MTCO1P53 SLITRK3 SAAL1 CSTL1 MRPL30P1 GAPDHP65 PTBP2 NAALAD2 NT5DC2 CYB5R2 ITGB3BP CFAP263 WASHC2EP HSPD1P5 SULT2B1
ILF2 PCDH7 OCLN PIP5KL1 KCNJ13 AGAP4 RPS2P45 RPL21P10 YPEL1 ZNF418 MRPS6 XKR5 HIBCH SYT17 HUNK EFNB3 INTS2 ULBP1 RFC4 CACHD1 HRG SLC36A4 CYP8B1 POTEC CAP2
SP8 TRIM59 GAPDHP1 ADAM23 ALPL AHCY UFSP2 CAMKMT AGO1 OR1AB1P EEF1A1P19 TSGA13 ADGRL3 BARD1 UHRF1 PAICS ADD2 FBN3 ALPP PPIL1 SALL4 CDH7 HJURP CLCP1 GAPDHP24
ACTG1P1 ANKRD16 FCRL2 BMP3 CETN3 WFDC11 SORCS1 WNT3A BRD3 TMPRSS7 RPL7AP33 ANKRD62 NPM1P41 DNMT3B PRICKLE2 UPK1B PIGF NOP56P1 ANKRD19P PRSS27 BMP2 LRRC37A5P RPL8P2 PLA2G2C PAFAH1B2
ESCO2 CDC7 CNN3 RPL5P26 DEPDC1 PRTFDC1 TMEM52B HNRNPA1P69 TMEM47 OIP5 MED15P9 ZNF90 NPM1 CNTNAP3B FAXC SRP9 HSF2 MTCO1P22 CHURC1-FNTB H4C12 SYT1 PARPBP CLGN MAGEB10 SACK1D
KIF15 CDCA2 BMS1P2 PCDH11X SPAG16 GSDMA PTMAP8 LUZP2 CCDC74A HAP1 ZDHHC15 EEF1A1P4 CENPE CTNNA2 BMS1P16 AICDA TEKT2 BPHL NPM1P45 GPC3 IGSF1 MTCO1P14 TPTE2P6 ZBTB16 SMC4
CENPM TNFRSF13C STAC2 SCD CLEC19A MSANTD3-TMEFF1 NUP107 CA14 PPP1CB ARHGAP42P4 TAS2R12P TMTC3 ALDH6A1 ADAM3B TGIF2 HMGN2P17 ACTG1P19 NCCRP1 RPL32P34 NPM1P36 FSTL1 NOX5 GALNT16 NR1I3 SNHG33
CDK1 COL4A6 BMP5 SLC25A21 ARK2C NYAP2 HAUS6 RAX ZNF462 CCDC34 CCDC167 PRDX3P2 TENM3 HSPE1P3 DCP2 ZNF732 FRZB RPL5P34 HMGB1P4 HRH4 ZNF121 PRR19 NAP1L6P PCDHA9 TEK
CPSF3 YES1 ZNF724 ZNF726 SFRP2 CDON OLA1P3 GAS1 EEF1A1P22 HNRNPA1P33 ALDH7A1 KLF2P4 LEF1 PRR27 TRIM45 SLC16A1 TCAM1P CALM2P3 RBBP4P1 RPL7P26 ATP6AP1L ZNF385C SNX18P23 SRGAP2B CCDC38
RFX3 NDUFV2P1 PRXL2A NRIP3 HNRNPA1P66 CCNB1 KCNH6 MYL10 NPM1P33 L1TD1 HNRNPA3P8 RPS3P7 WFDC8 GTF2E1 RPSAP4 IGF1R PAWR PGBD1 SNRPEP2 KRT42P CYP4A22 NXN AGBL3 ATAT1 ZC3HC1
KCNK10 PTPRD NAE1 EIF2S2P4 LEMD1 G2E3 RPS20P22 LGMNP1 RSPH9 NLRP8 RO60 GAPDHP20 ZNF625 GAPDHP73 MTCO1P2 FXYD6 MRPS17P1 LAMB4 ARID2 KIF14 CD300LG DNAH9 GOT2P2 DNAAF6 BRCA2
GTF2IRD1 HTR1D HTR7P1 ROR1 CD300LD IZUMO1 PPAT NPHS1 KHDRBS2 DCLRE1C GARIN1B OPRK1 YWHAZP2 FLG2 WDR54 GRM7 ZNF518A FMNL2 PCDH11Y CALU MFSD2B SH3TC2 ATP5F1EP2 IFT57 HAUS8
TCF12 TUBBP2 FGFR1 ADGRD2 TSSC2 NCAPG FKBP1C FBXO36 CSNK2A2 SEC14L4 CAPZA1 NSUN7 SRL UGT3A2 PAMR1 NEBL TAF1B BOC MINAR2 NPM1P22 MEIS2 KYAT3 NEMP1 RPL21P2 TUBBP1
COL11A1 NUDT6 ZIK1P1 MND1 ZNF599 FAM117B EEF1A1P42 SEMA6A DENND10P1 LCORL GAPDHP74 CDH6 SANBR PATE2 GNGT1 PTGIS TMEM256P2 ATP1A2 DLGAP5 PAX3 PLK1 EFNB2 EEF1A1P25 FRMPD1 IGDCC3
CACYBPP2 RPL9P32 SRSF6 CABP4 USP9Y B3GNT6 PIAS1 ZDHHC8BP TFAP2A MSANTD1 TK1 MUSTN1 DMRTA1 NUDT11 KLHDC8A CRYZ PSRC1 RPSAP36 HACD3 WASF1 EPHB2 TMSB15B MED12L SDK2 SPDYE9
RPL7L1P1 ZYG11A TBX4 ELMOD1 PIWIL3 RPL3P5 NPIPA3 ZNF610 RPL5P12 AQP6 EEF1A1P8 DPYSL2 BMP7 CCDC157 RPL5P17 KIAA1586 NDST4 SDC2 LIPT1 ETNK1 NWD1 LRRC40 AK7 PRKRA MORF4
WEE1 CENPH TUB TRPV3 CYP4F30P STRA6 GJC1 TMEM74 ANK2 HSP90AB2P LHX2 RPL7P50 PTGES3L MDS2 STRN3 BCL9 IPO5P1 HNRNPA1P20 SAE1 FOXB1 RPL3P9 SUN3 BRDT BNIP3P1 POLK
SLC25A5P1 MTCO3P13 HNRNPA1P3 YEATS4 RPL3P2 B3GNT4 CENPI CAVIN4 EEF1A1P27 ALOX12P2 CDH12P2 TEX15 RAD51 SPMIP8 CEP57L1 ZNF286B EEF1A1P28 ZNF682 HNRNPA1P4 LGI1 IGFBP2 PRKN G6PC1 SHISA2 PCDH18
CRABP1 FAM180A CBR4 NACA3P SULF1 MTA3 SMAD2 BTF3L4 UNC5D WNT7B IQCF3 ZNF257 DNAJB7 PHGDH RBFOX2 LRRC74B BANF1P3 MEX3A DIRAS2 ADGRG2 ZNF887P HNRNPA3P7 RPL23AP97 ZNF729 CSE1L
NIFKP4 CLEC18A NAP1L1 NLGN4Y ASTN1 MAGEC2 GDF11 APOC1P1 LIN28B LPAR4 EML1 AURKAP1 CNOT9 RAD52 EGFEM1P ARSDP1 SALL3 BMPR1B TTYH1 HAUS6P1 NPM1P6 ERCC6L FBXO16 RIMKLA NLGN2
GPR26 GUSBP5 CDH2 CNFN MYBL2 EEF1A1P16 SIX6 NKAIN1 GPX8 SLC13A5 TIMELESS SLC52A1 CTSLP2 CWC27 RPL36A-HNRNPH2 CRPPA DDX50P1 DIAPH3 SOX2 ADNP SAMD7 MTCO1P15 MSI1 UCHL1 JAG1
NRCAM SOX11 GTF2A1L MMP16 RHBDL2 EEF1A1P24 TRIP13 SASS6 PTTG1 CALM2P4 LRRIQ1 CSRNP3 MS4A10 CENPU GAPDHP63 PTK6 WDR97 RCOR2 RBBP4P5 NKD1 RASSF6 RPL12P38 PBK RPL7P41 RPL5P11
UBA6 RP1L1 SIKE1 PRELID2 ANO5 FANCM CKS2 TCERG1L FRMD1 CNTNAP2 BTBD17 SSBP2 PAX7 CCNJ EIF3LP1 ENPP6 TMEM33 RMI1 KLHL28 MORN4 RPSAP13 ARHGEF10 RPL5P35 RPL30P11 SINHCAFP2
ZNF90P3 ARHGAP11A SGCE ZMYM1 RASSF9 PDE9A RPL5P30 ACTA2 GAS2L3 DBIL5P2 NCR1 GUSBP2 NPM1P35 LDHBP2 EIF5AP2 ST8SIA2 PARP1P1 RIDA MRPL42 POLG2 TROAP FAT3 NAIF1 ZWILCH TCEAL7
RPL21P4 RPS11P5 TAGLN3 CRABP2 GRM3 OTOA TMC7 PDILT MTPAP PANO1 PNMA8A STON1-GTF2A1L RPL23P11 PRR4 PAX6 EEF1A1P26 HAUS1 GFRAL RRM2 ILDR2 BNIP3P10 FADS1 ANKRD45 PRND MZT1
TUBB2B NEK5 LGSN KNTC1 SOX5 SNTN C9orf72 ZNF680 EPHA7 SPRED3 TNNI3 PAFAH1B3 ZFR2 CCDC18 MC2R FZD7
